Organism: Aspergillus nidulans FGSC A4
Source: Gene Ontology annotations
Aspect: molecular function
Evidence codes: IBA biological aspect of ancestor; IEA electronic annotation

Genes annotated directly (1):
- ANIA_10188: enables, IBA; IEA

GO term: GMP kinase activity
Catalysis of the reaction: ATP + GMP = ADP + GDP.
Identifier: GO:0004385
Parent terms: is a nucleoside monophosphate kinase activity
